Organism: Xenopus tropicalis
Source: Alliance of Genome Resources disease annotations
Evidence codes: IEA electronic annotation

Associated genes (1):
- grhl2 (grainyhead like transcription factor 2): implicated via orthology, IEA based on GRHL2 (Hsa)

Disease: autosomal dominant nonsyndromic deafness 28
An autosomal dominant nonsyndromic deafness that is characterized by postlingual onset with flat or gently downsloping audioprofiles and has material basis in mutation in the GRHL2 gene on chromosome 8q22.
Identifier: DOID:0110557
Synonyms: autosomal dominant deafness 28; AUTOSOMAL DOMINANT NONSYNDROMIC HEARING LOSS 28; DFNA28
Parent terms: is a autosomal dominant nonsyndromic deafness
